PMC3290077-1471-2105-11-S4-P23.nxml--Down Gene
Homo sapiens, Enrichr library Rummagene signatures

Study: PMC3290077
Set type: gene sets mined from supplementary tables of open-access papers
Resource: https://rummagene.com/

Labelled down (9):
ACTA1, ADH5, AOC3, GJA1, GSTP1, MYL9, PALLD, SYNM, TGFB3
